Gene set: negative regulation of membrane potential
Species: Homo sapiens
Database: Harmonizome dataset GO Biological Process Annotations 2025
Description: Any process that stops, prevents, or reduces the frequency, rate or extent of establishment or extent of a membrane potential, the electric potential existing across any membrane arising from charges in the membrane itself and from the charges present in the media on either side of the membrane. (Gene Ontology, GO_0045837)
Link: http://amigo.geneontology.org/amigo/term/GO:0045837
Set type: biological process
Association: gene-biological process associations from curated gene annotations
Measurement: association by literature curation

Genes (9):
- ARL6IP5 (ARF like GTPase 6 interacting protein 5)
- BAX (BCL2 associated X, apoptosis regulator)
- BNIP3 (BCL2 interacting protein 3)
- LTF (lactotransferrin)
- MAPT (microtubule associated protein tau)
- PIP5KL1 (phosphatidylinositol-4-phosphate 5-kinase like 1)
- PMAIP1 (phorbol-12-myristate-13-acetate-induced protein 1)
- PRELID1 (PRELI domain containing 1)
- RNF122 (ring finger protein 122)
